microRNA set: hemidesmosome (GO:0030056)
Species: Homo sapiens
Database: miEAA, GO Annotations indirect mature

microRNAs (141):
- hsa-miR-1-3p
- hsa-miR-103a-3p
- hsa-miR-107
- hsa-miR-1183
- hsa-miR-124-3p
- hsa-miR-1266-5p
- hsa-miR-127-5p
- hsa-miR-1293
- hsa-miR-1301-3p
- hsa-miR-130a-3p
- hsa-miR-130a-5p
- hsa-miR-130b-3p
- hsa-miR-136-5p
- hsa-miR-140-5p
- hsa-miR-141-3p
- hsa-miR-143-3p
- hsa-miR-1468-3p
- hsa-miR-155-5p
- hsa-miR-16-2-3p
- hsa-miR-16-5p
- hsa-miR-1827
- hsa-miR-183-5p
- hsa-miR-1909-3p
- hsa-miR-192-5p
- hsa-miR-193b-3p
- hsa-miR-195-3p
- hsa-miR-200a-3p
- hsa-miR-200b-3p
- hsa-miR-200c-3p
- hsa-miR-203b-5p
- hsa-miR-215-5p
- hsa-miR-218-5p
- hsa-miR-23a-3p
- hsa-miR-23b-3p
- hsa-miR-23c
- hsa-miR-26a-5p
- hsa-miR-26b-5p
- hsa-miR-301a-3p
- hsa-miR-301b-3p
- hsa-miR-30a-5p
- hsa-miR-30c-5p
- hsa-miR-3119
- hsa-miR-3130-3p
- hsa-miR-3151-5p
- hsa-miR-3160-3p
- hsa-miR-3174
- hsa-miR-32-5p
- hsa-miR-323a-5p
- hsa-miR-328-5p
- hsa-miR-335-5p
- hsa-miR-33a-5p
- hsa-miR-3612
- hsa-miR-363-5p
- hsa-miR-3659
- hsa-miR-3664-3p
- hsa-miR-3666
- hsa-miR-3672
- hsa-miR-370-3p
- hsa-miR-3977
- hsa-miR-3978
- hsa-miR-4257
- hsa-miR-429
- hsa-miR-4295
- hsa-miR-432-5p
- hsa-miR-433-3p
- hsa-miR-4433a-3p
- hsa-miR-4433b-3p
- hsa-miR-4443
- hsa-miR-4447
- hsa-miR-4460
- hsa-miR-4472
- hsa-miR-4483
- hsa-miR-4487
- hsa-miR-4518
- hsa-miR-454-3p
- hsa-miR-4635
- hsa-miR-4651
- hsa-miR-4658
- hsa-miR-4662a-3p
- hsa-miR-4662a-5p
- hsa-miR-4768-3p
- hsa-miR-484
- hsa-miR-485-3p
- hsa-miR-488-3p
- hsa-miR-491-5p
- hsa-miR-500a-3p
- hsa-miR-5047
- hsa-miR-518a-5p
- hsa-miR-5197-3p
- hsa-miR-527
- hsa-miR-539-3p
- hsa-miR-545-3p
- hsa-miR-548p
- hsa-miR-553
- hsa-miR-558
- hsa-miR-574-5p
- hsa-miR-608
- hsa-miR-615-3p
- hsa-miR-650
- hsa-miR-6718-5p
- hsa-miR-6722-3p
- hsa-miR-6740-3p
- hsa-miR-6742-5p
- hsa-miR-6745
- hsa-miR-6752-5p
- hsa-miR-6782-5p
- hsa-miR-6790-5p
- hsa-miR-6795-5p
- hsa-miR-6796-5p
- hsa-miR-6804-3p
- hsa-miR-6804-5p
- hsa-miR-6808-5p
- hsa-miR-6819-3p
- hsa-miR-6835-3p
- hsa-miR-6842-5p
- hsa-miR-6843-3p
- hsa-miR-6847-5p
- hsa-miR-6848-3p
- hsa-miR-6854-5p
- hsa-miR-6864-3p
- hsa-miR-6877-3p
- hsa-miR-6880-5p
- hsa-miR-6882-3p
- hsa-miR-6885-5p
- hsa-miR-6887-5p
- hsa-miR-6893-3p
- hsa-miR-6893-5p
- hsa-miR-7-5p
- hsa-miR-7109-5p
- hsa-miR-7110-5p
- hsa-miR-7154-5p
- hsa-miR-7156-3p
- hsa-miR-7159-3p
- hsa-miR-769-3p
- hsa-miR-7847-3p
- hsa-miR-8063
- hsa-miR-8081
- hsa-miR-873-3p
- hsa-miR-875-3p
- hsa-miR-877-3p
- hsa-miR-940
